# Fanconi anemia complementation group D2

Organism: Xenopus tropicalis
Source: Alliance of Genome Resources disease annotations
Evidence codes: IEA electronic annotation

A Fanconi anemia that has material basis in compound heterozygous or homozygous mutation in the FANCD2 gene on chromosome 3p25.

Associated genes (1):
- fancd2 (FA complementation group D2): implicated via orthology, IEA based on FANCD2 (Hsa), Fancd2 (Dme), Fancd2 (Mmu)

Identifier: DOID:0111083
Synonyms: FA4; FACD; FAD2; FANCD; FANCD2; Fanconi anemia, complementation group D
Parent terms: is a autosomal recessive disease; is a Fanconi anemia
